Organism: Homo sapiens
Source: ChEA3 tissue library, all tissues
Content: genes co-expressed with the factor in samples of this tissue

Co-expressed genes (300):
HDAC2, RPL17P40, INTS2, PLPP6, USP49, ARSF, RPL9P3, ZNF14, RP11-812I20.2, KRT8P43, IFT81, KIAA0408, RP11-152F13.10, ZNF480, ALKBH8, FAM110B, STMN1, HECTD1, SRSF9P1, RAB41, PFN2, SF3B1, DCX, ZNF420, ST6GAL2,
SOX5, YPEL1, SRSF6, PCDHB18P, CNBD1, SETBP1, KIF2A, USP9Y, CCDC163, VIPAS39, USP3, RP4-730K3.3, SLC41A2, CAVIN4, PRH1, ARRDC3, RFPL1, USP8, ST8SIA4, RAB3IP, DDX10, ZNF621, PCDH11Y, F8, PLXNA2,
LRRTM4, EFR3B, NUDT3, ZNF182, RAB22A, CTTNBP2, SLC30A9, JAKMIP2, CASTOR2, SIM2, BRWD1, EPHA5, MORF4L1, APOL4, MYT1L, GTF2H1, RP11-201O14.1, ZNF582, CTC-498M16.3, CTD-2026D20.3, HMGCLL1, RPL7P49, MKRN2OS, PHIP, RP11-460G11.2,
ZNF644, HIPK3, PDCL, MAPK10, RP11-795H16.2, SOX11, RP11-173A8.2, PHACTR3, AC244489.1, AL138479.3, DCLK1, NTAN1P2, ALDH9A1, KLF7, HMGB3P14, RUNX1T1, RP11-801G16.2, RP11-332L8.1, RP11-241F15.3, BCL11B, TERB2, NPIPA5, LRRTM2, RP11-524C21.1, TMX2-CTNND1,
CEP290, SACS, KCNV1, FIG4, ZNF662, KRABD5, AF186192.5, HNRNPA1P76, RIMKLB, NCOA6, MIA3, RPL36P16, ZNF638, MROH3P, MLLT11, RP11-428G5.7, BRAFP1, TMCC1, MRPL42, CWC25, SCN3A, CLVS2, LYARP1, ZNF611, KLF7P1,
NFIB, VPS54, CEP95, RP11-1084J3.3, AC063976.7, AC011295.1, ANK2, F8A2, DLX6, GPR21, ZNF281, CH17-39B16.1, SCLT1, TRIM59, AMER2, RP11-606P2.1, RP3-425C14.6, FCRL4, RAB18, ARMC8, S100PBP, TNR, AK6, SLAIN1, CTD-3018O17.6,
GOT2P2, RP11-646I6.3, SUMO1, TCERG1, MINDY3, WNK3, ZDHHC15, PRR4, MTMR7, KANSL2, THAP6, HMGB1P16, MTND1P32, HMGB1P44, C4orf46, DPYSL2, AC002429.5, RP11-295B17.6, RPL21P32, DDX5, KCNH5, WTAP, MTSS1, CTB-50E14.5, ZBED8L,
ERVFRD-1, SRSF3, USP1, AC108448.2, SPATA9, NPIPA8, HLCS, POU2F1, SNTG1, ZNF542P, RP11-33B1.1, EPHA3, FAXC, TBCK, CBX5, FUT9, SORBS2, ZNF286A, MESP2, ZC4H2, PABPC1P11, RP11-619A10.1, RP11-546M4.1, ARSG, GPRASP3,
PTBP2, ATAT1, KLHL24, GUSBP3, DYNAP, GOLGB1, KLHL7, HNRNPA3P7, OBI1, FNBP1L, ZNF34, FTSJ1, SGPL1, RP11-296O14.2, CRMP1, TRAPPC2, FEM1C, RP1-76C18.1, CPT1C, RP11-515E23.1, OTUD6A, FKBP7, FXYD6, TEX35, REPS1,
KIF3A, GSTA4, NIPAL3, SUGT1, BTF3L4, FAM171B, ATP8B3, C6orf62, RP11-142L4.2, YWHAQ, CXADR, ZNF627, RO60, AL365202.1, RHOT1, GALNTL5, RP4-635E18.9, ZNF271P, RUFY3, RP11-6L6.2, OR8S1, ANAPC4, NXNL2, PRUNE1, FBXO21,
GDAP1L1, TRMT61B, ALG1L12P, ZNF486, SSBP2, MOB1B, TUBA1A, TXNL1, ACTL6B, SEC22A, SLC71A3P, SRGAP2B, CTD-2331H12.8, RFFL, CYRIA, ELP2, MAP1B, CEP15, HECW1, KIAA0319, ZNF704, FARP1, GET1, GRIK2, MCPH1,
NREP, VPS8, ZNF234, AP006285.1, AP006285.2, COX6CP10, CDK4P1, AC092651.1, CDH2, DNAJC24, TULP4, RP5-972B16.2, TCF23, KLHL28, POLI, RDX, ZNF677, MARCHF6, RP11-266K4.1, ING3, HECA, NRXN1, TSPAN31, RAB11FIP2, ZNF674

Transcription factor: ZFP37 (ZFP37 zinc finger protein)
